intrinsic apoptotic signaling pathway by p53 class mediator (GO:0072332)
Danio rerio, FishEnrichr library GO Biological Process 2018

Set type: genes annotated to a Gene Ontology biological process

Genes (10):
- bag6l (BCL2 associated athanogene 6, like)
- brca2 (BRCA2 DNA repair associated)
- jmy (junction mediating and regulatory protein, p53 cofactor)
- msh2 (mutS homolog 2 (E. coli))
- phlda3 (pleckstrin homology-like domain, family A, member 3)
- rps19 (ribosomal protein S19)
- rps29 (ribosomal protein S29)
- tp53 (tumor protein p53)
- xrcc5 (X-ray repair complementing 5)
- znf385b (zinc finger protein 385B)
